Organism: Homo sapiens
Source: GTRD 20.06 (part 4 of 8)
Method: at least one ChIP-seq meta-cluster of the factor in the promoter, -1000 to +100 bp from the transcription start site

Bound genes, continued:
ENSG00000251838, ENSG00000251967, ENSG00000252011, ENSG00000252045, ENSG00000252139, ENSG00000252192, ENSG00000252211, ENSG00000252284, ENSG00000252409, ENSG00000252425, ENSG00000252473, ENSG00000252580, ENSG00000252690, ENSG00000252719, ENSG00000252787, ENSG00000252804, ENSG00000252839, ENSG00000252888, ENSG00000252989, ENSG00000253013, ENSG00000253047, ENSG00000253049, ENSG00000253102, ENSG00000253125, ENSG00000253172,
ENSG00000253213, ENSG00000253216, ENSG00000253218, ENSG00000253236, ENSG00000253257, ENSG00000253264, ENSG00000253273, ENSG00000253299, ENSG00000253320, ENSG00000253364, ENSG00000253374, ENSG00000253377, ENSG00000253383, ENSG00000253385, ENSG00000253391, ENSG00000253394, ENSG00000253395, ENSG00000253422, ENSG00000253429, ENSG00000253454, ENSG00000253465, ENSG00000253477, ENSG00000253512, ENSG00000253516, ENSG00000253553,
ENSG00000253582, ENSG00000253603, ENSG00000253618, ENSG00000253653, ENSG00000253669, ENSG00000253680, ENSG00000253688, ENSG00000253720, ENSG00000253771, ENSG00000253808, ENSG00000253819, ENSG00000253820, ENSG00000253840, ENSG00000253865, ENSG00000253879, ENSG00000253885, ENSG00000253893, ENSG00000253894, ENSG00000253912, ENSG00000253917, ENSG00000253919, ENSG00000253966, ENSG00000253981, ENSG00000254014, ENSG00000254027,
ENSG00000254034, ENSG00000254037, ENSG00000254065, ENSG00000254080, ENSG00000254105, ENSG00000254106, ENSG00000254114, ENSG00000254124, ENSG00000254131, ENSG00000254151, ENSG00000254182, ENSG00000254198, ENSG00000254199, ENSG00000254212, ENSG00000254213, ENSG00000254215, ENSG00000254216, ENSG00000254225, ENSG00000254233, ENSG00000254255, ENSG00000254272, ENSG00000254273, ENSG00000254274, ENSG00000254275, ENSG00000254283,
ENSG00000254286, ENSG00000254297, ENSG00000254305, ENSG00000254308, ENSG00000254333, ENSG00000254336, ENSG00000254352, ENSG00000254388, ENSG00000254433, ENSG00000254441, ENSG00000254447, ENSG00000254481, ENSG00000254509, ENSG00000254536, ENSG00000254552, ENSG00000254633, ENSG00000254635, ENSG00000254638, ENSG00000254644, ENSG00000254678, ENSG00000254699, ENSG00000254712, ENSG00000254719, ENSG00000254727, ENSG00000254732,
ENSG00000254733, ENSG00000254762, ENSG00000254779, ENSG00000254780, ENSG00000254812, ENSG00000254843, ENSG00000254860, ENSG00000254884, ENSG00000254887, ENSG00000254893, ENSG00000254924, ENSG00000254929, ENSG00000254949, ENSG00000254973, ENSG00000254979, ENSG00000254985, ENSG00000255018, ENSG00000255033, ENSG00000255039, ENSG00000255050, ENSG00000255051, ENSG00000255073, ENSG00000255074, ENSG00000255094, ENSG00000255105,
ENSG00000255121, ENSG00000255122, ENSG00000255139, ENSG00000255145, ENSG00000255169, ENSG00000255193, ENSG00000255198, ENSG00000255207, ENSG00000255222, ENSG00000255231, ENSG00000255232, ENSG00000255234, ENSG00000255254, ENSG00000255292, ENSG00000255308, ENSG00000255318, ENSG00000255326, ENSG00000255329, ENSG00000255379, ENSG00000255400, ENSG00000255409, ENSG00000255432, ENSG00000255439, ENSG00000255443, ENSG00000255486,
ENSG00000255507, ENSG00000255508, ENSG00000255513, ENSG00000255515, ENSG00000255533, ENSG00000255541, ENSG00000255568, ENSG00000255583, ENSG00000255585, ENSG00000255642, ENSG00000255663, ENSG00000255710, ENSG00000255723, ENSG00000255725, ENSG00000255780, ENSG00000255790, ENSG00000255823, ENSG00000255872, ENSG00000255883, ENSG00000255892, ENSG00000255900, ENSG00000255916, ENSG00000255949, ENSG00000255968, ENSG00000255977,
ENSG00000255992, ENSG00000256028, ENSG00000256030, ENSG00000256035, ENSG00000256083, ENSG00000256098, ENSG00000256103, ENSG00000256128, ENSG00000256157, ENSG00000256159, ENSG00000256164, ENSG00000256167, ENSG00000256176, ENSG00000256189, ENSG00000256196, ENSG00000256206, ENSG00000256221, ENSG00000256237, ENSG00000256292, ENSG00000256311, ENSG00000256361, ENSG00000256371, ENSG00000256377, ENSG00000256393, ENSG00000256407,
ENSG00000256464, ENSG00000256500, ENSG00000256514, ENSG00000256566, ENSG00000256591, ENSG00000256632, ENSG00000256646, ENSG00000256661, ENSG00000256664, ENSG00000256708, ENSG00000256742, ENSG00000256745, ENSG00000256748, ENSG00000256756, ENSG00000256779, ENSG00000256803, ENSG00000256804, ENSG00000256825, ENSG00000256826, ENSG00000256843, ENSG00000256844, ENSG00000256861, ENSG00000256950, ENSG00000256953, ENSG00000256966,
ENSG00000256972, ENSG00000257021, ENSG00000257052, ENSG00000257060, ENSG00000257065, ENSG00000257078, ENSG00000257135, ENSG00000257139, ENSG00000257155, ENSG00000257169, ENSG00000257195, ENSG00000257199, ENSG00000257221, ENSG00000257228, ENSG00000257230, ENSG00000257246, ENSG00000257252, ENSG00000257275, ENSG00000257287, ENSG00000257296, ENSG00000257303, ENSG00000257327, ENSG00000257355, ENSG00000257376, ENSG00000257389,
ENSG00000257390, ENSG00000257404, ENSG00000257433, ENSG00000257444, ENSG00000257476, ENSG00000257489, ENSG00000257497, ENSG00000257531, ENSG00000257545, ENSG00000257564, ENSG00000257599, ENSG00000257622, ENSG00000257624, ENSG00000257643, ENSG00000257649, ENSG00000257666, ENSG00000257668, ENSG00000257687, ENSG00000257718, ENSG00000257723, ENSG00000257767, ENSG00000257777, ENSG00000257800, ENSG00000257802, ENSG00000257808,
ENSG00000257818, ENSG00000257820, ENSG00000257839, ENSG00000257847, ENSG00000257852, ENSG00000257878, ENSG00000257896, ENSG00000257921, ENSG00000257924, ENSG00000257941, ENSG00000257953, ENSG00000257954, ENSG00000258011, ENSG00000258012, ENSG00000258017, ENSG00000258033, ENSG00000258038, ENSG00000258044, ENSG00000258048, ENSG00000258071, ENSG00000258077, ENSG00000258082, ENSG00000258090, ENSG00000258101, ENSG00000258128,
ENSG00000258179, ENSG00000258186, ENSG00000258193, ENSG00000258202, ENSG00000258210, ENSG00000258225, ENSG00000258256, ENSG00000258282, ENSG00000258284, ENSG00000258285, ENSG00000258290, ENSG00000258300, ENSG00000258311, ENSG00000258325, ENSG00000258357, ENSG00000258373, ENSG00000258384, ENSG00000258401, ENSG00000258404, ENSG00000258425, ENSG00000258445, ENSG00000258446, ENSG00000258457, ENSG00000258462, ENSG00000258469,
ENSG00000258476, ENSG00000258503, ENSG00000258537, ENSG00000258539, ENSG00000258552, ENSG00000258568, ENSG00000258571, ENSG00000258577, ENSG00000258592, ENSG00000258623, ENSG00000258626, ENSG00000258633, ENSG00000258648, ENSG00000258650, ENSG00000258655, ENSG00000258656, ENSG00000258658, ENSG00000258674, ENSG00000258679, ENSG00000258694, ENSG00000258704, ENSG00000258728, ENSG00000258734, ENSG00000258752, ENSG00000258754,
ENSG00000258776, ENSG00000258777, ENSG00000258778, ENSG00000258782, ENSG00000258785, ENSG00000258790, ENSG00000258793, ENSG00000258802, ENSG00000258813, ENSG00000258815, ENSG00000258830, ENSG00000258886, ENSG00000258893, ENSG00000258895, ENSG00000258896, ENSG00000258900, ENSG00000258924, ENSG00000258925, ENSG00000258930, ENSG00000258934, ENSG00000258957, ENSG00000258964, ENSG00000258968, ENSG00000258982, ENSG00000258983,
ENSG00000258989, ENSG00000258999, ENSG00000259003, ENSG00000259020, ENSG00000259022, ENSG00000259050, ENSG00000259053, ENSG00000259054, ENSG00000259059, ENSG00000259060, ENSG00000259066, ENSG00000259078, ENSG00000259094, ENSG00000259100, ENSG00000259121, ENSG00000259130, ENSG00000259132, ENSG00000259137, ENSG00000259157, ENSG00000259160, ENSG00000259161, ENSG00000259164, ENSG00000259167, ENSG00000259171, ENSG00000259180,
ENSG00000259191, ENSG00000259215, ENSG00000259227, ENSG00000259228, ENSG00000259232, ENSG00000259235, ENSG00000259236, ENSG00000259239, ENSG00000259241, ENSG00000259246, ENSG00000259250, ENSG00000259251, ENSG00000259257, ENSG00000259265, ENSG00000259279, ENSG00000259308, ENSG00000259315, ENSG00000259316, ENSG00000259318, ENSG00000259319, ENSG00000259338, ENSG00000259347, ENSG00000259349, ENSG00000259363, ENSG00000259367,
ENSG00000259375, ENSG00000259389, ENSG00000259397, ENSG00000259409, ENSG00000259418, ENSG00000259424, ENSG00000259425, ENSG00000259467, ENSG00000259498, ENSG00000259522, ENSG00000259532, ENSG00000259556, ENSG00000259562, ENSG00000259577, ENSG00000259586, ENSG00000259589, ENSG00000259595, ENSG00000259630, ENSG00000259632, ENSG00000259642, ENSG00000259657, ENSG00000259664, ENSG00000259675, ENSG00000259686, ENSG00000259700,
ENSG00000259709, ENSG00000259712, ENSG00000259717, ENSG00000259722, ENSG00000259753, ENSG00000259781, ENSG00000259786, ENSG00000259788, ENSG00000259826, ENSG00000259827, ENSG00000259843, ENSG00000259863, ENSG00000259867, ENSG00000259874, ENSG00000259924, ENSG00000259943, ENSG00000259950, ENSG00000259953, ENSG00000259962, ENSG00000259984, ENSG00000260000, ENSG00000260007, ENSG00000260012, ENSG00000260031, ENSG00000260036,
ENSG00000260101, ENSG00000260148, ENSG00000260156, ENSG00000260157, ENSG00000260170, ENSG00000260184, ENSG00000260186, ENSG00000260188, ENSG00000260209, ENSG00000260213, ENSG00000260219, ENSG00000260232, ENSG00000260274, ENSG00000260275, ENSG00000260281, ENSG00000260282, ENSG00000260285, ENSG00000260289, ENSG00000260317, ENSG00000260318, ENSG00000260328, ENSG00000260338, ENSG00000260342, ENSG00000260350, ENSG00000260357,
ENSG00000260445, ENSG00000260475, ENSG00000260493, ENSG00000260498, ENSG00000260526, ENSG00000260565, ENSG00000260571, ENSG00000260572, ENSG00000260584, ENSG00000260608, ENSG00000260618, ENSG00000260622, ENSG00000260641, ENSG00000260650, ENSG00000260657, ENSG00000260664, ENSG00000260669, ENSG00000260678, ENSG00000260714, ENSG00000260729, ENSG00000260735, ENSG00000260742, ENSG00000260766, ENSG00000260774, ENSG00000260776,
ENSG00000260778, ENSG00000260782, ENSG00000260806, ENSG00000260844, ENSG00000260851, ENSG00000260861, ENSG00000260899, ENSG00000260905, ENSG00000260927, ENSG00000260992, ENSG00000261002, ENSG00000261007, ENSG00000261067, ENSG00000261071, ENSG00000261072, ENSG00000261080, ENSG00000261094, ENSG00000261199, ENSG00000261202, ENSG00000261215, ENSG00000261220, ENSG00000261227, ENSG00000261242, ENSG00000261259, ENSG00000261315,
ENSG00000261326, ENSG00000261348, ENSG00000261353, ENSG00000261420, ENSG00000261423, ENSG00000261424, ENSG00000261427, ENSG00000261431, ENSG00000261459, ENSG00000261485, ENSG00000261549, ENSG00000261553, ENSG00000261574, ENSG00000261575, ENSG00000261582, ENSG00000261595, ENSG00000261604, ENSG00000261691, ENSG00000261719, ENSG00000261727, ENSG00000261778, ENSG00000261831, ENSG00000261832, ENSG00000261868, ENSG00000261882,
ENSG00000261884, ENSG00000261886, ENSG00000262001, ENSG00000262008, ENSG00000262099, ENSG00000262222, ENSG00000262262, ENSG00000262304, ENSG00000262333, ENSG00000262400, ENSG00000262402, ENSG00000262420, ENSG00000262434, ENSG00000262481, ENSG00000262518, ENSG00000262539, ENSG00000262561, ENSG00000262583, ENSG00000262633, ENSG00000262651, ENSG00000262660, ENSG00000262678, ENSG00000262708, ENSG00000262728, ENSG00000262730,
ENSG00000262772, ENSG00000262777, ENSG00000262803, ENSG00000262831, ENSG00000262879, ENSG00000262953, ENSG00000263013, ENSG00000263020, ENSG00000263063, ENSG00000263125, ENSG00000263212, ENSG00000263535, ENSG00000263585, ENSG00000263606, ENSG00000263620, ENSG00000263627, ENSG00000263682, ENSG00000263731, ENSG00000263748, ENSG00000263809, ENSG00000263829, ENSG00000263934, ENSG00000264000, ENSG00000264058, ENSG00000264148,
ENSG00000264186, ENSG00000264187, ENSG00000264193, ENSG00000264245, ENSG00000264281, ENSG00000264296, ENSG00000264300, ENSG00000264311, ENSG00000264373, ENSG00000264458, ENSG00000264488, ENSG00000264538, ENSG00000264545, ENSG00000264630, ENSG00000264668, ENSG00000264845, ENSG00000264874, ENSG00000264881, ENSG00000264907, ENSG00000264920, ENSG00000264970, ENSG00000265008, ENSG00000265031, ENSG00000265038, ENSG00000265099,
ENSG00000265136, ENSG00000265257, ENSG00000265303, ENSG00000265313, ENSG00000265316, ENSG00000265342, ENSG00000265401, ENSG00000265402, ENSG00000265421, ENSG00000265428, ENSG00000265593, ENSG00000265614, ENSG00000265690, ENSG00000265758, ENSG00000265897, ENSG00000265982, ENSG00000266036, ENSG00000266048, ENSG00000266086, ENSG00000266101, ENSG00000266190, ENSG00000266227, ENSG00000266236, ENSG00000266270, ENSG00000266282,
ENSG00000266288, ENSG00000266304, ENSG00000266364, ENSG00000266373, ENSG00000266416, ENSG00000266441, ENSG00000266445, ENSG00000266486, ENSG00000266561, ENSG00000266575, ENSG00000266673, ENSG00000266707, ENSG00000266794, ENSG00000266820, ENSG00000266824, ENSG00000266865, ENSG00000266910, ENSG00000266929, ENSG00000266946, ENSG00000266959, ENSG00000266969, ENSG00000266984, ENSG00000266988, ENSG00000266997, ENSG00000267001,
ENSG00000267002, ENSG00000267032, ENSG00000267036, ENSG00000267048, ENSG00000267059, ENSG00000267082, ENSG00000267084, ENSG00000267088, ENSG00000267116, ENSG00000267120, ENSG00000267121, ENSG00000267140, ENSG00000267149, ENSG00000267168, ENSG00000267170, ENSG00000267184, ENSG00000267188, ENSG00000267191, ENSG00000267194, ENSG00000267203, ENSG00000267227, ENSG00000267261, ENSG00000267265, ENSG00000267280, ENSG00000267282,
ENSG00000267292, ENSG00000267312, ENSG00000267314, ENSG00000267317, ENSG00000267318, ENSG00000267321, ENSG00000267322, ENSG00000267334, ENSG00000267335, ENSG00000267340, ENSG00000267355, ENSG00000267375, ENSG00000267385, ENSG00000267395, ENSG00000267396, ENSG00000267416, ENSG00000267422, ENSG00000267432, ENSG00000267433, ENSG00000267436, ENSG00000267446, ENSG00000267456, ENSG00000267475, ENSG00000267477, ENSG00000267487,
ENSG00000267500, ENSG00000267512, ENSG00000267519, ENSG00000267526, ENSG00000267532, ENSG00000267561, ENSG00000267582, ENSG00000267591, ENSG00000267598, ENSG00000267599, ENSG00000267618, ENSG00000267628, ENSG00000267658, ENSG00000267676, ENSG00000267689, ENSG00000267692, ENSG00000267737, ENSG00000267740, ENSG00000267745, ENSG00000267750, ENSG00000267751, ENSG00000267764, ENSG00000267765, ENSG00000267778, ENSG00000267852,
ENSG00000267858, ENSG00000267952, ENSG00000267986, ENSG00000268061, ENSG00000268083, ENSG00000268153, ENSG00000268173, ENSG00000268230, ENSG00000268295, ENSG00000268400, ENSG00000268412, ENSG00000268434, ENSG00000268575, ENSG00000268614, ENSG00000268723, ENSG00000268758, ENSG00000268790, ENSG00000268797, ENSG00000268858, ENSG00000268889, ENSG00000268942, ENSG00000268991, ENSG00000268995, ENSG00000269032, ENSG00000269038,
ENSG00000269054, ENSG00000269139, ENSG00000269145, ENSG00000269153, ENSG00000269154, ENSG00000269179, ENSG00000269303, ENSG00000269304, ENSG00000269403, ENSG00000269421, ENSG00000269460, ENSG00000269504, ENSG00000269546, ENSG00000269547, ENSG00000269549, ENSG00000269590, ENSG00000269680, ENSG00000269749, ENSG00000269787, ENSG00000269921, ENSG00000269939, ENSG00000269954, ENSG00000269961, ENSG00000269968, ENSG00000270024,
ENSG00000270067, ENSG00000270069, ENSG00000270084, ENSG00000270132, ENSG00000270149, ENSG00000270177, ENSG00000270200, ENSG00000270209, ENSG00000270234, ENSG00000270257, ENSG00000270269, ENSG00000270275, ENSG00000270316, ENSG00000270324, ENSG00000270332, ENSG00000270343, ENSG00000270344, ENSG00000270352, ENSG00000270354, ENSG00000270371, ENSG00000270405, ENSG00000270409, ENSG00000270411, ENSG00000270419, ENSG00000270435,
ENSG00000270499, ENSG00000270504, ENSG00000270532, ENSG00000270558, ENSG00000270562, ENSG00000270575, ENSG00000270604, ENSG00000270607, ENSG00000270620, ENSG00000270655, ENSG00000270673, ENSG00000270679, ENSG00000270689, ENSG00000270690, ENSG00000270702, ENSG00000270712, ENSG00000270713, ENSG00000270714, ENSG00000270718, ENSG00000270727, ENSG00000270728, ENSG00000270739, ENSG00000270761, ENSG00000270766, ENSG00000270776,
ENSG00000270781, ENSG00000270799, ENSG00000270808, ENSG00000270822, ENSG00000270830, ENSG00000270839, ENSG00000270842, ENSG00000270850, ENSG00000270858, ENSG00000270866, ENSG00000270870, ENSG00000270874, ENSG00000270876, ENSG00000270891, ENSG00000270896, ENSG00000270897, ENSG00000270917, ENSG00000270954, ENSG00000270975, ENSG00000270977, ENSG00000270986, ENSG00000271040, ENSG00000271057, ENSG00000271063, ENSG00000271064,
ENSG00000271075, ENSG00000271099, ENSG00000271101, ENSG00000271114, ENSG00000271159, ENSG00000271187, ENSG00000271190, ENSG00000271192, ENSG00000271214, ENSG00000271219, ENSG00000271220, ENSG00000271250, ENSG00000271253, ENSG00000271267, ENSG00000271302, ENSG00000271315, ENSG00000271335, ENSG00000271338, ENSG00000271361, ENSG00000271370, ENSG00000271385, ENSG00000271395, ENSG00000271414, ENSG00000271428, ENSG00000271437,
ENSG00000271443, ENSG00000271455, ENSG00000271482, ENSG00000271483, ENSG00000271490, ENSG00000271500, ENSG00000271537, ENSG00000271559, ENSG00000271576, ENSG00000271598, ENSG00000271600, ENSG00000271608, ENSG00000271609, ENSG00000271611, ENSG00000271625, ENSG00000271680, ENSG00000271711, ENSG00000271727, ENSG00000271741, ENSG00000271779, ENSG00000271784, ENSG00000271793, ENSG00000271849, ENSG00000271853, ENSG00000271855,
ENSG00000271880, ENSG00000271888, ENSG00000271919, ENSG00000271943, ENSG00000271980, ENSG00000271985, ENSG00000271991, ENSG00000272021, ENSG00000272057, ENSG00000272068, ENSG00000272081, ENSG00000272086, ENSG00000272104, ENSG00000272139, ENSG00000272145, ENSG00000272146, ENSG00000272154, ENSG00000272162, ENSG00000272172, ENSG00000272192, ENSG00000272195, ENSG00000272205, ENSG00000272269, ENSG00000272273, ENSG00000272277,
ENSG00000272282, ENSG00000272298, ENSG00000272367, ENSG00000272389, ENSG00000272410, ENSG00000272459, ENSG00000272502, ENSG00000272508, ENSG00000272524, ENSG00000272525, ENSG00000272556, ENSG00000272562, ENSG00000272617, ENSG00000272645, ENSG00000272657, ENSG00000272660, ENSG00000272661, ENSG00000272662, ENSG00000272663, ENSG00000272677, ENSG00000272679, ENSG00000272721, ENSG00000272734, ENSG00000272741, ENSG00000272752,
ENSG00000272762, ENSG00000272772, ENSG00000272779, ENSG00000272800, ENSG00000272815, ENSG00000272822, ENSG00000272853, ENSG00000272869, ENSG00000272888, ENSG00000272894, ENSG00000272897, ENSG00000272911, ENSG00000272916, ENSG00000272921, ENSG00000272933, ENSG00000272969, ENSG00000272980, ENSG00000272994, ENSG00000273004, ENSG00000273015, ENSG00000273025, ENSG00000273030, ENSG00000273046, ENSG00000273047, ENSG00000273049,
ENSG00000273106, ENSG00000273112, ENSG00000273129, ENSG00000273154, ENSG00000273155, ENSG00000273167, ENSG00000273184, ENSG00000273189, ENSG00000273217, ENSG00000273249, ENSG00000273269, ENSG00000273270, ENSG00000273272, ENSG00000273291, ENSG00000273331, ENSG00000273341, ENSG00000273345, ENSG00000273352, ENSG00000273373, ENSG00000273398, ENSG00000273432, ENSG00000273472, ENSG00000273485, ENSG00000273541, ENSG00000273571,
ENSG00000273596, ENSG00000273612, ENSG00000273623, ENSG00000273628, ENSG00000273637, ENSG00000273654, ENSG00000273674, ENSG00000273712, ENSG00000273721, ENSG00000273724, ENSG00000273763, ENSG00000273812, ENSG00000273840, ENSG00000273851, ENSG00000273872, ENSG00000274116, ENSG00000274173, ENSG00000274197, ENSG00000274269, ENSG00000274293, ENSG00000274310, ENSG00000274328, ENSG00000274342, ENSG00000274344, ENSG00000274346,
ENSG00000274397, ENSG00000274414, ENSG00000274420, ENSG00000274430, ENSG00000274471, ENSG00000274491, ENSG00000274525, ENSG00000274605, ENSG00000274691, ENSG00000274702, ENSG00000274721, ENSG00000274748, ENSG00000274760, ENSG00000274769, ENSG00000274845, ENSG00000274874, ENSG00000274879, ENSG00000274922, ENSG00000274934, ENSG00000274949, ENSG00000275017, ENSG00000275029, ENSG00000275033, ENSG00000275054, ENSG00000275069,
ENSG00000275084, ENSG00000275103, ENSG00000275130, ENSG00000275146, ENSG00000275198, ENSG00000275206, ENSG00000275294, ENSG00000275307, ENSG00000275348, ENSG00000275359, ENSG00000275372, ENSG00000275381, ENSG00000275386, ENSG00000275395, ENSG00000275419, ENSG00000275437, ENSG00000275468, ENSG00000275527, ENSG00000275559, ENSG00000275645, ENSG00000275646, ENSG00000275674, ENSG00000275675, ENSG00000275688, ENSG00000275784,
ENSG00000275811, ENSG00000275833, ENSG00000275939, ENSG00000275945, ENSG00000275948, ENSG00000275958, ENSG00000276019, ENSG00000276057, ENSG00000276087, ENSG00000276089, ENSG00000276100, ENSG00000276107, ENSG00000276116, ENSG00000276140, ENSG00000276185, ENSG00000276277, ENSG00000276302, ENSG00000276304, ENSG00000276332, ENSG00000276413, ENSG00000276470, ENSG00000276486, ENSG00000276490, ENSG00000276514, ENSG00000276520,
ENSG00000276528, ENSG00000276535, ENSG00000276548, ENSG00000276586, ENSG00000276609, ENSG00000276664, ENSG00000276678, ENSG00000276680, ENSG00000276690, ENSG00000276722, ENSG00000276763, ENSG00000276784, ENSG00000276805, ENSG00000276841, ENSG00000276859, ENSG00000276868, ENSG00000276923, ENSG00000276945, ENSG00000276965, ENSG00000276991, ENSG00000277035, ENSG00000277041, ENSG00000277072, ENSG00000277108, ENSG00000277143,
ENSG00000277171, ENSG00000277188, ENSG00000277192, ENSG00000277324, ENSG00000277357, ENSG00000277358, ENSG00000277447, ENSG00000277460, ENSG00000277502, ENSG00000277511, ENSG00000277524, ENSG00000277544, ENSG00000277549, ENSG00000277568, ENSG00000277583, ENSG00000277599, ENSG00000277602, ENSG00000277653, ENSG00000277670, ENSG00000277732, ENSG00000277782, ENSG00000277881, ENSG00000277907, ENSG00000277916, ENSG00000277957,
ENSG00000277967, ENSG00000277968, ENSG00000277973, ENSG00000277981, ENSG00000277986, ENSG00000278009, ENSG00000278013, ENSG00000278050, ENSG00000278083, ENSG00000278106, ENSG00000278113, ENSG00000278144, ENSG00000278193, ENSG00000278215, ENSG00000278217, ENSG00000278236, ENSG00000278324, ENSG00000278332, ENSG00000278388, ENSG00000278400, ENSG00000278413, ENSG00000278421, ENSG00000278482, ENSG00000278513, ENSG00000278621,
ENSG00000278650, ENSG00000278678, ENSG00000278819, ENSG00000278830, ENSG00000278861, ENSG00000278865, ENSG00000278875, ENSG00000278888, ENSG00000278894, ENSG00000278914, ENSG00000278922, ENSG00000278928, ENSG00000278941, ENSG00000278952, ENSG00000278953, ENSG00000278958, ENSG00000278964, ENSG00000278966, ENSG00000278967, ENSG00000278983, ENSG00000278986, ENSG00000278991, ENSG00000278993, ENSG00000278999, ENSG00000279009,
ENSG00000279014, ENSG00000279029, ENSG00000279033, ENSG00000279035, ENSG00000279039, ENSG00000279054, ENSG00000279059, ENSG00000279066, ENSG00000279067, ENSG00000279069, ENSG00000279074, ENSG00000279075, ENSG00000279089, ENSG00000279090, ENSG00000279093, ENSG00000279095, ENSG00000279097, ENSG00000279103, ENSG00000279117, ENSG00000279118, ENSG00000279119, ENSG00000279121, ENSG00000279125, ENSG00000279126, ENSG00000279140,
ENSG00000279147, ENSG00000279149, ENSG00000279152, ENSG00000279161, ENSG00000279163, ENSG00000279166, ENSG00000279173, ENSG00000279183, ENSG00000279198, ENSG00000279205, ENSG00000279212, ENSG00000279218, ENSG00000279227, ENSG00000279229, ENSG00000279235, ENSG00000279237, ENSG00000279239, ENSG00000279243, ENSG00000279256, ENSG00000279257, ENSG00000279259, ENSG00000279265, ENSG00000279269, ENSG00000279277, ENSG00000279283,
ENSG00000279289, ENSG00000279322, ENSG00000279326, ENSG00000279329, ENSG00000279336, ENSG00000279347, ENSG00000279349, ENSG00000279364, ENSG00000279366, ENSG00000279367, ENSG00000279368, ENSG00000279369, ENSG00000279370, ENSG00000279372, ENSG00000279384, ENSG00000279394, ENSG00000279407, ENSG00000279423, ENSG00000279432, ENSG00000279443, ENSG00000279446, ENSG00000279447, ENSG00000279448, ENSG00000279450, ENSG00000279453,
ENSG00000279455, ENSG00000279469, ENSG00000279473, ENSG00000279474, ENSG00000279482, ENSG00000279487, ENSG00000279489, ENSG00000279491, ENSG00000279502, ENSG00000279504, ENSG00000279509, ENSG00000279510, ENSG00000279513, ENSG00000279522, ENSG00000279524, ENSG00000279528, ENSG00000279530, ENSG00000279550, ENSG00000279551, ENSG00000279557, ENSG00000279575, ENSG00000279576, ENSG00000279579, ENSG00000279583, ENSG00000279584,
ENSG00000279590, ENSG00000279591, ENSG00000279594, ENSG00000279598, ENSG00000279600, ENSG00000279602, ENSG00000279606, ENSG00000279613, ENSG00000279628, ENSG00000279630, ENSG00000279632, ENSG00000279635, ENSG00000279638, ENSG00000279641, ENSG00000279656, ENSG00000279665, ENSG00000279672, ENSG00000279673, ENSG00000279686, ENSG00000279689, ENSG00000279690, ENSG00000279691, ENSG00000279696, ENSG00000279707, ENSG00000279717,
ENSG00000279722, ENSG00000279739, ENSG00000279742, ENSG00000279747, ENSG00000279753, ENSG00000279758, ENSG00000279772, ENSG00000279774, ENSG00000279799, ENSG00000279806, ENSG00000279821, ENSG00000279827, ENSG00000279836, ENSG00000279838, ENSG00000279840, ENSG00000279846, ENSG00000279861, ENSG00000279865, ENSG00000279879, ENSG00000279883, ENSG00000279886, ENSG00000279901, ENSG00000279909, ENSG00000279921, ENSG00000279945,
ENSG00000279957, ENSG00000279962, ENSG00000279979, ENSG00000279985, ENSG00000279992, ENSG00000280017, ENSG00000280020, ENSG00000280023, ENSG00000280034, ENSG00000280040, ENSG00000280042, ENSG00000280043, ENSG00000280046, ENSG00000280063, ENSG00000280067, ENSG00000280069, ENSG00000280077, ENSG00000280079, ENSG00000280106, ENSG00000280128, ENSG00000280129, ENSG00000280130, ENSG00000280132, ENSG00000280137, ENSG00000280138,
ENSG00000280139, ENSG00000280148, ENSG00000280152, ENSG00000280155, ENSG00000280158, ENSG00000280160, ENSG00000280161, ENSG00000280163, ENSG00000280170, ENSG00000280184, ENSG00000280186, ENSG00000280187, ENSG00000280188, ENSG00000280193, ENSG00000280202, ENSG00000280211, ENSG00000280212, ENSG00000280233, ENSG00000280247, ENSG00000280251, ENSG00000280255, ENSG00000280265, ENSG00000280270, ENSG00000280281, ENSG00000280288,
ENSG00000280295, ENSG00000280302, ENSG00000280303, ENSG00000280305, ENSG00000280312, ENSG00000280326, ENSG00000280329, ENSG00000280331, ENSG00000280338, ENSG00000280340, ENSG00000280347, ENSG00000280351, ENSG00000280357, ENSG00000280359, ENSG00000280363, ENSG00000280367, ENSG00000280368, ENSG00000280369, ENSG00000280376, ENSG00000280388, ENSG00000280397, ENSG00000280399, ENSG00000280408, ENSG00000280416, ENSG00000280417,
ENSG00000280422, ENSG00000280426, ENSG00000280431, ENSG00000280432, ENSG00000280440, ENSG00000280453, ENSG00000280530, ENSG00000280554, ENSG00000280571, ENSG00000280607, ENSG00000280717, ENSG00000280734, ENSG00000280744, ENSG00000280778, ENSG00000280852, ENSG00000280890, ENSG00000280893, ENSG00000280904, ENSG00000280987, ENSG00000281010, ENSG00000281039, ENSG00000281137, ENSG00000281162, ENSG00000281192, ENSG00000281227,
ENSG00000281267, ENSG00000281311, ENSG00000281332, ENSG00000281348, ENSG00000281369, ENSG00000281501, ENSG00000281620, ENSG00000281635, ENSG00000281656, ENSG00000281676, ENSG00000281760, ENSG00000281808, ENSG00000281825, ENSG00000281855, ENSG00000281873, ENSG00000281883, ENSG00000281889, ENSG00000281899, ENSG00000281969, ENSG00000282218, ENSG00000282278, ENSG00000282413, ENSG00000282501, ENSG00000282508, ENSG00000282682

Factor: SSRP1 (structure specific recognition protein 1)
